iModulon: IS Elements-2 iModulon
Species: Escherichia coli K-12 MG1655
Database: iModulonDB, dataset precise1k
Function: Unknown
Category: Uncharacterized
Method: independent component analysis of an RNA expression compendium
Expression variance explained: 0.48%

Member genes:
- insI-1 (b0256): IS30 transposase [Replication, recombination and repair]
- insH-1 (b0259): CP4-6 prophage; IS5 transposase and trans-activator [Replication, recombination and repair]
- insA-2 (b0265): IS1 protein InsA [Replication, recombination and repair]
- insA-3 (b0275): IS1 protein InsA [Replication, recombination and repair]
- insE-1 (b0298): IS3 element protein InsE [Replication, recombination and repair]
- insF-1 (b0299): IS3 element protein InsF [Replication, recombination and repair]
- insC-1 (b0360): IS2 element protein InsA [Replication, recombination and repair]
- insD-1 (b0361): IS2 element protein [Replication, recombination and repair]
- insE-2 (b0373): IS3 element protein InsE [Replication, recombination and repair]
- insE-3 (b0540): DLP12 prophage; IS3 element protein InsE [Replication, recombination and repair]
- insF-3 (b0541): DLP12 prophage; IS3 element protein InsF [Replication, recombination and repair]
- insH-2 (b0552): DLP12 prophage; IS5 transposase and trans-activator [Replication, recombination and repair]
- insH-3 (b0656): IS5 transposase and trans-activator [Replication, recombination and repair]
- insB-4 (b0988): IS1 protein InsB [Replication, recombination and repair]
- insF-4 (b1026): IS3 element protein InsF [Replication, recombination and repair]
- insE-4 (b1027): IS3 element protein InsE [Replication, recombination and repair]
- insH-4 (b1331): IS5 transposase and trans-activator [Replication, recombination and repair]
- tfaR (b1373): Rac prophage; putative tail fiber assembly protein TfaR [Function unknown]
- pinR (b1374): Rac prophage; putative site-specific recombinase [Replication, recombination and repair]
- ynaE (b1375): Rac prophage; uncharacterized protein YnaE [Transcription]
- insC-2 (b1403): IS2 insertion element repressor InsA [Replication, recombination and repair]
- insI-2 (b1404): IS30 transposase [Replication, recombination and repair]
- ydfK (b1544): Qin prophage; cold shock protein YdfK [Transcription]
- pinQ (b1545): Qin prophage; putative site-specific recombinase [Replication, recombination and repair]
- tfaQ (b1546): Qin prophage; putative tail fiber assembly protein TfaQ [Function unknown]
- insD-7 (b1578): Qin prophage; putative transposase [Replication, recombination and repair]
- insH-6 (b1994): CP4-44 prophage; IS5 transposase and trans-activator [Replication, recombination and repair]
- insC-3 (b1997): CP4-44 prophage; IS2 insertion element repressor InsA [Replication, recombination and repair]
- yeeW (b2006): CP4-44 prophage; putative uncharacterized protein YeeW [Function unknown]
- gnd (b2029): 6-phosphogluconate dehydrogenase, decarboxylating [Nucleotide transport and metabolism]
- insE-5 (b2088): IS3 element protein InsE [Replication, recombination and repair]
- insF-5 (b2089): IS3 element protein InsF [Replication, recombination and repair]
- insH-8 (b2192): IS5 transposase and trans-activator [Replication, recombination and repair]
- insH-9 (b2982): IS5 transposase and trans-activator [Replication, recombination and repair]
- insC-5 (b3044): IS2 insertion element repressor InsA [Replication, recombination and repair]
- insD-5 (b3045): IS2 insertion element protein InsB [Replication, recombination and repair]
- insH-10 (b3218): IS5 transposase and trans-activator [Replication, recombination and repair]
- insA-6 (b3444): IS1 protein InsA [Replication, recombination and repair]
- insB-6 (b3445): IS1 protein InsB [Replication, recombination and repair]
- insH-11 (b3505): IS5 transposase and trans-activator [Replication, recombination and repair]
- tufB (b3980): translation elongation factor Tu 2 [Translation, ribosomal structure and biogenesis]
- yzfA (b4223): putative YjfA
- insC-6 (b4272): KpLE2 phage-like element; IS2 insertion element repressor InsA [Replication, recombination and repair]
- insD-6 (b4273): KpLE2 phage-like element; IS2 insertion element protein InsB [Replication, recombination and repair]
- insI-3 (b4284): KpLE2 phage-like element; IS30 transposase [Replication, recombination and repair]
- insA-4 (b4516): IS1 protein InsA [Replication, recombination and repair]
- yohO (b4542): UPF0387 family protein YohO
- insH21 (b4711): IS5 transposase and trans-activator [Replication, recombination and repair]
- ytiD (b4721): protein YtiD
